CTCF_keratinocyte_hg19_2 (part 3 of 3)
Homo sapiens, Harmonizome dataset ENCODE Transcription Factor Binding Site Profiles

Set type: transcription factor binding site profile
Association: gene-transcription factor binding site profile associations by binding of transcription factor near transcription start site of gene in cell line
Measurement: transcription factor DNA-binding by ChIP-seq

Genes, continued:
PRCP, GMDS, OXT, CGB1, DCAF17, TSGA10, RIC3, CUX1, ABR, NUDT19, TRIM59, ALMS1, RILPL1, SLC39A13, MIR567, QKI, LIN52, POU4F1, RTP3, NDC80, DDX5, KIF13A, TMEM134, GLOD4, IFITM3,
H2AC25, NOM1, H6PD, IBA57, TM9SF3, EPHA5, PROS1, IRF6, UQCC2, LIG4, MIR4520-2, CAMK2B, PDE7B, DIPK1A, SRFBP1, RERG, VEZT, ITPKB, MIR1539, POLR2G, ZNF354B, GRPR, PYCARD, BTG4, NBN,
PCNP, MIR3651, PARP16, POMP, FGFR2, ZNHIT2, ATL1, NT5DC2, ANKEF1, BCL11B, PDZD9, IL10RA, PALS2, WFDC9, FER, SRXN1, STT3B, FKBP5, IGFLR1, MIR496, VTI1A, KRTAP10-10, SEPTIN4, IRX4, SEMA3C,
CELSR3, HOOK1, NPR2, ZNF490, PARP8, KCNV1, HTR1D, STXBP2, SLX4IP, MDH2, UBASH3B, ERICH5, CLDN2, ICAM1, TTC9B, GOLGA7B, EIF4G2, ADAMTS15, ICE2, CSRP1, MIR4763, DPYSL5, ZNF436, TBC1D20, DLK2,
ALDH1B1, TSLIG3A, SIRT5, ATP9B, LMO1, ABCC3, CR2, GRB10, WRNIP1, LANCL3, HS3ST5, KPTN, GSS, NPR1, ADGRG2, AP3M1, MIR3913-1, ERF, CD14, LY6D, WDR5, DDHD2, ZNF638, CAMK2D, SRSF9,
RNF215, IL13, PARD6G, SLC2A11, GTF2IRD2, ESRP1, TYW5, SGMS1, MCOLN1, PPME1, CEACAM3, BLOC1S5, REEP6, SGCE, MFSD2A, MTFR1L, CLK2, EVC2, DNAJC9, NTRK3, DCLRE1C, DAPK1, FAM47E-STBD1, MIR3199-2, KLHL15,
COX6A1, MED22, SNAI2, ANKLE2, MELTF, SUGT1P3, TNFAIP2, CCL1, CD83, SLC12A9, DHRS4L1, CNNM4, NKX2-5, COL5A1, MINDY1, TM2D3, GCA, TDP2, LRAT, CKLF-CMTM1, AMOTL2, ATP6V1B2, VIPR1, FLJ41941, CHST15,
LRIG2, GPR12, ASPNAT, FAM229B, CDK20, SLC67A1-AS, PCDHA4, ASTN2, FHOD3, CNPPD1, AKTIP, TRPT1, DHX9, RSKR, INPP4A, TJP2, CLEC11A, ITLN2, UBP1, TAF1C, MMP16, HOXA10, SNORD58C, CIAO1, MYNN,
DUSP23, CBLC, YWHAH-AS1, LOC642361, RMDN3, PLA2G10, COIL, MRPS30, WDHD1, TAFA4, TNS4, OPCML, ARG2, AADAT, ARL4A, THRA, TBC1D2B, C9orf50, ZNF343, SHOX2, CCNJL, SEPT5-GP1BB, MGST2, EML3, WWOX,
CDCA8, FUT8, FXYD5, FLNB, ELOA2, TNFRSF6B, HGFAC, ATG101, IARS1, MIR18A, LDAF1, ZFTRAF1, CEPT1, PSMG1, PRSS21, PERP, IFNL3, PLD1, GLI1, RNF214, CFAP157, DAAM2, FLRT2, KIAA0319L, PCCB,
PCDH7, ATG3, ZNF440, PNPLA3, IGFBP7, EOLA1, SLC43A1, DYRK3, CYP27B1, UGT1A3, DEDD, SLC27A4, TMOD4, NBR2, ZNF416, SERTAD4-AS1, GPR63, KLHL8, NRBP1, LRRC49, RAB34, LOC646903, TRIO, LOC100288748, PCYOX1,
KLF16, PLXDC2, PARG, LOC100287846, DNAJB2, ZBTB21, MITD1, HAUS6, HTT, TNFRSF10A, CD200, MIR4739, KCTD18, MIR2861, PTTG1IP, INTS8, RELT, TNFRSF11A, SLC8A3, TBX3, MAP3K15, LINC00235, MIR4648, SFRP1, MIR1915HG,
SLC33A2, URB1, KRTCAP2, ELAVL1, TTLL7, DDA1, DENND2B, ADM, HEATR1, PSMA1, SOX7, C1QL3, CCSAP, COX14, TBX21, PSMG3, LHX6, LOC284950, TTLL3, NDUFS2, RNF216, DRD3, CCDC18, SMCO4, NOCT,
OR9G9, RPL36, NDUFS7, CTCF, TPST1, MIR762, HSD11B2, OTOR, COASY, ATP5MC3, BIVM, ZNF354A, LOC100505478, AP1AR, CLTA, LOC100507053, CPNE4, LRCH1, PDHB, PCDH1, GRID2, TNFAIP8, TXLNB, GSTT1, FGF11,
SPDL1, RAB6A, INTS1, ZBTB17, YTHDF1, HINT1, MIR24-1, TMEM65, TSEN2, RASIP1, SPEF2, USP15, B4GALT3, PDIK1L, RBM19, CCDC150, RAB24, STK11, RXFP3, SNORA50C, USP22, PTPA, RASGRF2, TSPAN5, ANKLE1,
MIR4492, PADI6, LSMEM1, EPB41L4B, SPMIP8, KCNJ11, SLC35E2B, PXT1, FNDC1, PWWP2B, EPM2AIP1, SULF2, MIR320B1, MAMLD1, UBR2, VEGFA, SIK3, PPIC, GADD45G, PPL, CIC, PDLIM7, CCDC80, MPND, GNB1L,
MSL1, DUSP11, ADRA1B, EPC2, C10orf95, PRR15, SELENON, FES, TSPAN12, ARHGEF18, SH3BP4, CFD, SLC11A2, MIR22, TMEM106C, PDIA3, C10orf88, BRWD1, PALM3, SLC35D3, PLBD2, CNPY1, TBC1D25, ACHE, ECHDC2,
CAPNS1, HOXB5, WASL, SFMBT1, GREB1, MTFP1, CHRNA7, CMIP, BBS10, TRIM13, MIR33B, HNRNPLL, PLD2, CFAP263, LINC02870, ABCA15P, H2AC14, GDNF, LOC400927, TPX2, MPC2, FAM124A, TXLNG, PRKN, CCDC73,
KLF1, LRRTM3, STK38, AZGP1P1, RALYL, IWS1, VPS4A, TSR2, PRMT1, PPP4R3A, PLAA, TNFRSF25, TMEM44, ACY1, RUSC1, THRB, CBX6, FAM151B, C15orf62, IRS4, POLM, DVL1, PDGFB, C11orf87, POMK,
RCOR3, PDE4A, CSTB, SERTAD2, SOX21, PHOSPHO2, ARHGAP19-SLIT1, CASP3, CUX2, RNF126, SEPTIN2, EIF2AK3, TRIM17, GIMAP2, MMP15, CORO7, TYMS, ZNF160, MIR4687, KCNS3, CCDC184, HSBP1L1, RASAL2, SORD, ZNF282,
LMTK2, IRS1, MLH1, ZNF788P, HUNK, CAAP1, PARK7, DAGLA, TEX55, CCDC15, PLEKHA3, IER5, CTDNEP1, SNORD15A, PCBP1-AS1, CHN1, MRPL40, VPS8, ZNF696, PHKG1, GMPR, KIF18B, ZDHHC5, YLPM1, NAAA,
SH3GLB1, SZRD1, GALR3, ADAMTS4, DLEU2, PRR16, ACYP1, TXNDC9, DHTKD1, PPM1G, TYK2, CLDND1, CXCL11, ENO4, TTC5, TYW3, FAM86C2P, NPR3, KRTAP10-6, NCALD, ZNF528, PLAU, CD6, CRIM1, PPIA,
PRPF39, RAD52, PLEKHA8P1, TMEM88, RIN2, CHST12, ATG12, CDKL4, CCR5, ACTR1B, DYRK2, VLDLR, RPL7A, FMO4, ADAP1, USP48, MALL, CA10, MIR4686, NADSYN1, GRM8, NELFA, ZNF335, KCTD13, NDUFAF5,
MYCBP, BTC, HLA-DRB6, CYB561, SPOCK1, DEFB121, SHANK3, SLC14A1, PLXNB3, SMYD5, MARCHF1, PABPC4, SLC2A13, BKGD, EMD, C8orf33, ABHD3, MIR646HG, BBOX1, SLC26A11, IFI35, CEP85, TCF7L2, EXOSC3, CARD9,
MIR760, POFUT4, CDH23, RAD54L, ITPR2, ACTL8, TP53I11, TIFA, ZNF576, POLR3K, CTSO, ACOT1, FRAT1, MELTF-AS1, MIR1247, LINC00475, VEGFC, RPL24, AGO2, CFAP97, NDUFAB1, LOC100128531, BNIP1, MEX3B, ANGEL1,
DUS2, MIR3935, CNPY2, STEAP3, CTSA, CDK10, SAXO6, FMNL2, TIMM23, RPL11, NOL9, KCTD17, IKZF2, PITPNM3, GRK3, ENKD1, KRTAP10-4, AQP6, MIR92B, THBS1, AQP12B, SCG2, DELE1, ELP5, TRMO,
KLRG2, FBXO21, ZNF839, NUBP2, TEPSIN, COBL, MDC1, CALCOCO2, TGFBR2, ELMO3, PYCR3, HAS2, IFT38, PLK3, SNX18, WDR81, PPT1, RNASE7, POLR1F, WDR44, NFKBIA, METTL9, OIP5, ALS2CL, ZBTB49,
SPEF1, ANXA11, CCNG2, LAMA2, MIR4521, PSRC1, ASCL4, VWCE, CRYBB2P1, SEMA5B, GBE1, PLEC, ADRA1A, DNAJC9-AS1, FOXN2, METTL24, SOX4, TSPO, ATP8A2, DNAH6, CCR1, SAMD10, NUF2, RSPH10B, MOB2,
LPCAT2, TIMM22, CABIN1, WT1-AS, RGS6, FZD7, HDAC3, ANAPC15, CCM2, HSCB, PXN, COL19A1, TMX4, ENTREP2, BAG2, CDAN1, TM6SF2, MRPL23, TMEM229A, FAM215A, KCNB2, CCDC66, MGC16025, SAMD5, PUDP,
KCNJ12, GGPS1, ZC3H8, KDELR3, LOC100132215, LINC02389, MYL9, VSX1, FHIP2B, PRDX6, TLE4, ZNF10, DPYS, HNRNPA0, LANCL2, ST6GALNAC4, NFX1, TRABD2A, SNRPC, TCAP, FBN1, NCOA5, TMEM267, MARCHF7, SNX11,
MCM10, DLL4, PHKA2, PDCD1, PINX1, KLHL22, TAB2, BRME1, SNAR-G1, LCA5L, FRMD6-AS1, MIR3158-1, SELL, ATP2A2, AKR7A2P1, SLC10A4, ZBTB11, ERLIN2, SLC35A3, ABCB6, NPPC, NIPA2, BRF1, MAPK8IP3, ZNF843,
GNA12, CEACAM1, TWF1, PRSS8, MMAA, TMA16, DTWD1, PRDM6, RHBDL1, KIF6, CCDC97, CALCRL, MIR4514, ADRA2B, NLRP8, TMEM230, SFI1, ENPP1, PGAP3, CAD, SEC31A, MROH6, TYRO3, PCDHA5, MED13L,
GABARAP, LOC284080, LOC100506474, PPP1R3B, LOC440600, EXT2, SLC2A4RG, MSL3, MIR937, NNAT, RYBP, AGBL3, TMED8, HHIP, ZNF808, SFRP5, ZNF860, APBB2, ADAMTS1, TOMM20L, ROR2, WHAMM, FGD6, NQO2, CRTC3,
CADM1, CCDC144BP, TSPAN6, MFN2, DDI2, CD81, EFL1, BPI, ADAMTS7, SERTAD4, NMUR1, ANP32B, PITPNM1, ZNF775, ZNF675, CCDC85C, LOC554223, TAB1, TTC31, TMEM150C, LYAR, CALHM6, CLMN, USP32, STING1,
LOC727710, SLC66A1LP, AGFG1, OSBPL1A, USP38, COL20A1, ACER3, MYLK4, CFAP184, PLEKHH1, GATD1, MRPS31, UNC5B, MIR1915, PCNX4, PIK3R2, PROP1, ZHX2, BMPR2, LINC00652, C1GALT1C1, FANCI, COX18, LRRC59, POMT2,
TUBB4B, OLFML2B, TINCR, ABCA7, SARS2, EYA1, RPRD1A, SKI, EHD4, LOC729966, LAMB2, GPER1, POLR2H, FLJ21408, SYMPK, HRAS, LASP1, H4C5, ZNF264, ATP5F1D, REV1, DPP9, EXD2, IGFBP6, CCDC69,
FAM201A, TMBIM6, KDM5C, FAM66C, IDI1, MSN, CAPN1, LONRF1, ZFP42, NR4A2, CFAP69, SGPP1, DUSP9, ITGAV, TIGD2, TIGD6, TFAP2A, BTN2A2, ARCN1, RASA4, NPFF, BBIP1, CHST14, SNAR-G2, MON1A,
ZNF185, ACAP3, HAUS5, ZNF582, EIF4A3, CENPV, TAFA2, CREB5, SP5, PSORS1C2, GPR19, ZFYVE19, GHRLOS, RAB11FIP1, MATN1, ARHGEF12, TGFB3, UGT2B15, SBF1, TMEM64, CD209, MANSC1, CXXC1, SNORA71D, CBY3,
ZNF22-AS1, FNDC8, CFAP251, LOC154449, R3HDM1, DCAF10, APH1B, CECR3, KLHL24, JPX, OSBPL8, PSTPIP2, INKA1, PSG11, RAB11FIP5, SGTA, INKA2, R3HDM4, RPA1, LOC100507140, RLN2, PGAP4, HMGB3P1, CA11, ZNF398,
GTF2IRD2B, DISP2, LGALS9C, TASOR2, TRIL, CBX8, SLC27A1, DNAH7, TUT4, ZFAND4, LINC02875, EDN1, FLJ33534, MRGPRF, OCRL, NKRF, STX6, MAP4K2, SLCO4C1, MYO9A, COLGALT2, GUSBP4, SNAR-A2, LENG1, FAM111B,
CROCC, NT5DC3, TACC2, ERCC6L2, PSG1, LHFPL2, TMEM123, ZNF543, MPZL1, MBD5, GGT8P, WNT10B, PTPN18, DYNLT5, PCK2, ABCC10, RESF1, KHNYN, ACTN4, DYRK1A, IRAK4, DNAJC22, POLR2B, TMEM255B, RPL10A,
ADAMTS6, SMIM19, MIR4709, EPPIN, VNN3P, GSTCD, A4GALT, TENM4, MIR142, SNORD115-47, CHEK1, CRIPT, SH3BGRL3, KY, DAB1, ANAPC2, EGR3, C20orf141, THAP10, CRIP1, PLCXD1, CHRND, DOCK4, GJB4, MIR4672,
EPHX4, SLX1B, RSBN1L, EBF2, NHEJ1, MIR663A, LIMD1, LINC00472, DEFB132, SPMIP4, DNPEP, IRX6, ADPRM, PTPRN, ERGIC1, CSRNP1, NEK5, ZFAND6, GRB2, PRPF6, GDF6, ZNF321P, MED12L, NUAK2, MAPKAPK3,
KCNK15, BCL2L14, LOC388242, H1-10-AS1, MTOR, ESX1, WTIP, PELO, CD22, KLHL42, TGFB1, ROBO2, PCDHGA10, KIRREL3-AS3, CIART, NIPAL2, RAB23, PIGC, SYT12, NKIRAS1, IRX5, HTT-AS, PCMTD1, DIABLO, MYCNOS,
RGS9, OTOP2, LOC155060, TLR6, FAM225B, DMAC2, LZTR1, PARP10, TMED10, TRIM5, EFNB1, NUDT22, TIMM44, COG3, HECTD2, NSA2, LARP1B, KRABD5, PDSS2, UBAC2-AS1, MC1R, TAF6L, PSMD14, LOC63930, PCYT1A,
RPL18A, FLNA, MYRF, CFAP73, TBC1D10B, CCDC180, INTS6L, MIR548W, VCF1, KRT78, CRTC1, RAMP3, NAGS, CLSTN3, VIRMA, ETV2, GEMIN6, MAF, GSDMD, TBR1, C9orf40, CCK, SAMM50, SYT17, SNORC,
ING2, SENP3-EIF4A1, MRGPRG, RPL36AL, MBD1, PHYKPL, IRF2BP2, HTRA1, ATXN3, C1orf52, TMEM135, ZFP69B, LOC399815, EGFEM1P, D2HGDH, TNS3, LOC339593, DYM, FXYD7, XCL1, PELI1, KIAA1958, BRD7, PRMT6, SCNM1,
NDUFB3, EPHA2, TCN2, MRPS11, MAP6D1, ZSCAN25, CASP2, BCRP2, SMARCA1, LGR6, C1QBP, PRPS1, SPART-AS1, RBM33, TNFSF13, YME1L1, RAB27B, MED17, GDF11, DNAJC11, SLTM, NUMBL, COPS7A, RFX8, RPP25L,
MIR196B, TH, YJU2, PSG5, TMEM43, MSRB1, SP3, INPP4B, NCOA2, B3GALT6, FBXO44, GNA14, CNOT10, PSG10P, FAM225A, HOXB2, MARK1, VPS45, HTR6, PCNT, CLCN2, PTPRCAP, SWAP70, LINC03033, ERO1A,
PDK2, NANP, CAPRIN2, RTN3, SV2B, TDRD12, SLC4A9, SNORD95, PPP3R2, EHD3, ARHGAP19, RP9, SERPINE2, C2CD4B, MAGT1, CLU, LINC01600, HTR3B, ARHGAP20, MIRLET7I, RHEB, MAP4K4, URM1, ERLEC1, DDAH1,
LOC730101, SLC43A2, VPS13D, STX2, MUC5B, CT45A5, ULBP2, PTPN4, N4BP1, NDST3, SYT8, HPCAL1, NRGN, B4GALNT1, ARHGEF16, YARS2, INPP5K, ATP2C2, CTAG1A, FAM24B, TMEM25, MIPEP, ACTL6A, ZNF785, ITGB8,
SNX13, NIPAL3, CACNA1G, PCDHA9, DOCK5, LOC100130950, HOXA10-HOXA9, FIS1, BICDL3P, MMADHC, CD8A, TLN1, PCSK5, EIF4EBP3, SOX30, ALG10, CDC37L1, MYO1F, HCN3, FAM221A, RLF, CSHL1, CEACAM6, ANTXR1, SDC1,
LY6K, PLEKHB2, PPP1R37, APBA2, TSPAN7, NDUFB7, FRMPD4, MIR3940, RAB6B, NICOL1, SLC4A2, IRAG1-AS1, INPP5A, NPDC1, CABCOCO1, ATOH7, EPHB3, PSMB4, KCTD15, RCHY1, EPHX3, HOXC10, MFF, ASPHD1, CHMP4C,
FAM32A, ZNF48, ARSA, MMP23B, LINC01621, SLC25A37, POGLUT1, AKT1, ZNF721, AARD, MPV17, CDK5RAP1, METTL21A, PGLYRP1, RPL9, PRDX3, PIK3R1, SRP54, LRRC61, KCTD6, SVIP, MAPT, MAGI1, NUP205, PRPF38B,
FBXL6, CLOCK, FEM1A, SNTG1, RARRES1, ANO6, HNRNPAB, ETS2, PPIP5K1, DUSP5, LOC284632, INPP5F, PRDX5, AHCYL1, AHI1-DT, RGP1, UTS2B, TESC, IDUA, ANXA2R, WNT11, PSTK, NCBP2, QSOX1, ODAD4,
GTF2A1, SAMD15, HSP90AB1, GPR132, TNFRSF13C, AFAP1L2, PPAT, STAG3L4, PRSS41, KLHL18, C4orf36, MIR662, TOX, MIF, C1GALT1, CAMK1D, C3orf52, GORASP1, PARP14, ACVR1, ISOC1, GLTP, SIPA1, PCDHB10, PRIMA1,
NUDT16L1, SGMS2, OSBPL6, F5, NKD1, PHF21B, RSPH10B2, LOC389332, UBE2Z, PSMD6, SLC6A2, NUP43, C2CD4A, TLR3, HLA-E, CERS1, TNIP2, PLEKHF1, PPA2, GAB2, ZNF510, KIAA0513, CDK17, SETD6, CIITA,
KLF4, TMEM237, SEMA3G, CA5BP1, WDR20, ATOSB, FHIP2A, TGFBI, LAMB3, C20orf203, MIR4254, DDX21, PCDHAC1, ZNF256, MYO19, SRC, HHAT, RHOF, TLCD1, SLC35C1, L3MBTL1, CPS1-IT1, MESD, GTF2H2C_2, ELOF1,
CARINH, CD274, KATNB1, BNIP3L, TRAPPC12, FAF1, CXCR4, GPR150, POMGNT2, PIP4P2, LOC221122, SRRM3, RNF217-AS1, INTS9, LOC100133286, SLC25A51, PSMD3, SAFB, DOK2, RWDD1, PADI3, TERF1, RGS7BP, CT45A6, SRF,
E4F1, MIR630, MXD1, SLC30A4, PLOD3, MIR3661, PPDPF, FAM171B, APC, BAIAP2L1, NECTIN1, APOL1, ZDHHC13, PHF11, ANKIB1, PAH, CTNNA3, DGKE, ZNF252P-AS1, TAF15, AHSA2P, WDR54, GATAD1, RPL27, OR13J1,
ENOSF1, ZDHHC8BP, RASGRP1, GGNBP1, PCGF5, WDR45B, NDUFA8, SMG6, RPUSD2, GPRASP2, HSPA4L, LDB1, ZNF25, DNM2, ZSCAN29, NOA1, ABCA17P, INIP, YJEFN3, EPHB1, RAD51AP2, LETM1, CHRNA3, TBC1D9, MT1F,
CEACAM8, LRRC4C, LOC100130987, NRTN, DECR2, MAST1, SCGB2A2, PACSIN3, DDX11, CDIPT, DEPTOR, TRAPPC3, RHOJ, MBD6, EIF3D, PIM2, NPHS1, SDF2, MIR3128, ELMOD2, NR2F1, HEYL, H3-3A, AHCY, TWF2,
SDHAF3, METTL2A, ITGA10, SMIM5, MAML2, RLIG1, TMEM239, MTARC1, MIR4489, HYAL3, MRI1, M6PR, ZNF79, FAM156A, FAN1, TRIM46, CACHD1, ACSM1, BEND3, SPAST, ANKRD10, HIPK2, GAREM1, ADIRF, SEPTIN10,
CNOT12, MIR4649, TMEM256-PLSCR3, GPR83, PYM1, SLC25A23, HNRNPK, MIR4678, SSBP4, COPZ2, H2AC8, MIR29A, AKAP9, MARS1, ZSWIM4, IL17RC, LNPEP, THUMPD1, COL8A1, STAB2, TUT7, TOMM6, ATXN7L2, SPRY2, KRT8P41,
BACE2, HECA, P4HA3, RAB11A, WFDC6, MACC1, TSNAXIP1, RPS19BP1, MIR3613, MEST, USP42, SLC26A5, SEMA6A, ARF4, LOC91450, IPO7, DTD1, BLID, GPR37L1, ZNF460, UBALD1, ZNF594, LOC643923, SNX15, ZNF346,
DRAM2, PKN3, TJP1, MTX3, CDHR2, TMEM242, PCBP1, ABCB10, NTRK1, APOL4, MBTPS2, AFAP1, GTF2H2B, MYORG, RIOX2, PCLO, TOM1L1, KRT14, PIGH, CEP126, C1orf94, RFTN1, C4orf46, MRPL10, NFE2L2,
EGFR, RIGI, ANO1, UCKL1, DHCR7, PSAP, KLF5, DPYSL3, AXIN1, PEX7, GALNT3, FOXL2NB, SEC24B-AS1, KRI1, GLP2R, KIZ, PRSS50, CITED2, LOC100192426, HPD, RPLP2, TMEM39B, LDLRAD4, KIRREL1, CHCHD5,
CACNB2, GATAD2B, KIT, PDGFRL, ATAD1, NFASC, MAN2A1, ANAPC13, ADRA1D, TALDO1, MPST, GOLM2, APOM, BAG1, C1orf56, DIRC3, ERBB2, RMRP, LOC283299, METRN, DDT, DMXL2, NGDN, SDK1, SIRT2,
CENPO, PRUNE1, TGFA, UQCC4, ODAD3, PHPT1, FITM2, LOC339529, CLCF1, MYZAP, MACIR, CEBPB, NAPB, ZNF503-AS2, RAB21, CXCL12, DSC2, PLEKHM1P1, ZMYM5, LOC100507501, KLK8, CORIN, MSC, FOXL2, LOC153684,
HBQ1, PIGZ, C8orf58, OPA1, FGFBP3, NCOA4, APOBEC3H, ISL1, SLC13A5, PCTP, BOD1L1, SLC6A6, MAPK1IP1L, HACD2, FRMD3, LOC100129620, MED26, SLC38A2, AP1B1P1, DEF8, UBQLN2, ITGA4, CMAHP, PRCC, TAF10,
NRG2, FLJ36777, GLRA1, MTERF4, IRAK1BP1, ATP6V1A, RHOV, PABIR1, CPZ, FAM20A, MUCL3, PAX9, RASD1, CDV3, DOC2B, NDFIP1, EME2, C5orf22, TNFRSF10A-DT, LINC00466, KIF5B, TMEM272, RUSC2, PLA2G3, RERE,
LMOD1, FAM234B, LRATD1, POPDC1, LGI1, UPK2, MED20, NUP210P1, C19orf73, ARHGAP4, LOC283731, DCST2, SNAP29, SLC14A2, SNORD139, LINC00339, H2BC21, TANC1, MEGF8, FAM86B2, UBE2D1, FOCAD, CCDC88C, ZFPM1, OCIAD2,
GPR156, DDX28, FEZ1, TTC21B, CXADR, TOM1L2, UXS1, MIR4520-1, ACOT4, GCOM1, CDK5, CTNNA1, UTP23, RFFL, MOGS, NUS1, NT5DC1, HSPH1, EHD1, CEP162, SECISBP2L, DNAAF5, CIB3, ARMH3, TLN2,
ORC2, NDUFAF8, C12orf71, MIR2277, PDLIM1, APOA5, CDH4, UNKL, TPRG1L, HES6, PDS5A, ST13, MIR4781, MLLT11, ANTXR2, STIP1, KRTAP5-10, GFI1B, SLC35F2, GYS1, CNN3, NPFFR1, PARP1, ATP1A2, BRPF3,
HAUS7, ARL6, PCDHAC2, PTDSS2, RSPH1, MIR3622B, GLB1L2, LPAR3, LRRC58, QTGAL, PCDHB2, METAP1D, ARTN, ULK3, VPS37B, SH3BGR, COL23A1, DSE, CBFB, TMEM51, YWHAH, MBLAC2, GSTA4, SPO11, WSCD1,
ADGRE2, TBC1D10A, FUCA2, CNOT2, HDAC4, LOC100507600, SESN3, MAN1B1, PRR18, ATAD3B, ZNF777, C17orf75, SSNA1, CAMTA2, ZNF461, METTL25, PAFAH1B1, OR2A4, MOB3B, INTS15, C1RL, SSU72, NR6A1, JMJD1C, CTSD,
GJD3, KLHL27, FLOT2, PLEKHG1, ZGPAT, DNM1, RPS4X, CAST, RAB5IF, UTP14C, TANGO6, PFN2, LOC113230, DENND5B, ASB13, STX16-NPEPL1, ZCCHC17, HYAL1, KDELR1, FRG1, RTN1, ZFYVE9, LOC643339, FAM167B, DALRD3,
VPS50, MAGI3, MVP, SLC61A1, PROB1, RWDD4, PPP5C, PIGV, MACF1, S100A14, NGF, DCLK3, SLC6A1, C19orf47, MORN4, SDR16C5, KLF10, RUMY1, ANKFY1, TBC1D19, APOBEC3C, FAM226B, ENOX1, ATF7IP, WDFY3,
NUDCD3, HES3, CDC16, ACAD8, LOC100505549, ESR2, ESM1, ZNF781, DPEP3, RABGAP1L, MED11, ZNF607, ADCK5, ALCAM, GPR101, TMEM40, ZNF70, IFT22, CORO2B, SNAR-F, TAF3, WDR86, SETDB1, ACSL3, HMBOX1,
DHX35, HSD17B6, POU3F1, TMEM179B, PRMT5, USP4, HSPB7, ZC3H6, BACH2, HNRNPH1, DIPK2A, CHST11, CBX4, PAQR4, COMMD7, PSMA3-AS1, MFSD6L, CALM2, SEPHS2, CFLAR-AS1, ZNF639, COL1A1, MOB1B, KIF26B, NPRL2,
POC1B-GALNT4, MIR4536-1, PCLAF, ASNS, GAREM2, PMS2P4, SNRK, PRR5, DUSP26, SORL1, MRPS2, RUFY4, NOL11, ADAMTS8, DCUN1D5, INF2, ALPL, MT1G, STK3, TADA2B, ZCCHC2, ZC3H13, ZNF280B, PAX5, ZXDC,
STX8, MT1DP, PSG4, ZNF326, IPO8, IKZF5, RAB12, MIR129-1, SNX14, IRGQ, DHRS4, NDST2, SH3KBP1, MYL12A, RBIS, HSPA5, UNC45A, ZNF768, WNT5A, TPTE2P1, R3HCC1, ECSIT, KCNN2, PYY2, BLVRB,
MISO1, PTPN11, CCDC144CP, TLCD5, ARHGDIA, TMEM145, WAC, MIR3648-1, H4C15, SNORA6, IGFBP3, MIR138-1, MAGEH1, IER2, QSER1, FBXO9, RIC8A, KIF15, C2orf42, S100A3, KIF12, MMP14, GPRASP1, WDR97, EIF5B,
ATP6V1G1, RIN1, MYCL, XKR6, PKHD1, VIPAS39, EEF2K, IRF1, DEAF1, CABLES2, POM121L2, LOC150776, TMEM221, LRRC32, LOC100506388, SMIM7, NMI, MIR1228, SMIM13, KRT17, NCK1, ARAP2, MTMR4, ANGPT1, GNAT1,
SUPT7L, WWTR1-AS1, CARNMT1, KCNA7, GAS5, LRP5L, ABLIM3, HSPB9, CYLD, BDNF, NHSL2, TSHZ2, B3GNT2, DCBLD1, MIR499A, NUDT18, TSTD1, PHF13, EPN3, NPTN, TOE1, CBX7, IMPDH2, DPAGT1, CA13,
CLINT1, ZBED3, MADCAM1, CYRIB, SRPK3, SNORA48, CREB3, PFKP, PTPRS, ACSF2, PAXBP1, PHF24, PTP4A2, WRAP73, EPN2, BRSK2, SLC39A11, CCP110, TMEM74B, CCDC127, POLG2, NTHL1, TIPARP-AS1, DENND10P1, ZC3H7B,
GATA3, PRKCSH, PPIH, MAPK1, ARHGAP29, DDOST, FLII, PIERCE1, MIR3609, NPPA-AS1, GNB5, PCDHGA2, CUEDC2, RGMA, LRRK2, WNT9A, PPP1R14A, EVPL, PLCL2, MSH3, SMIM45, GRK5, TMEM141, DVL2, CHD5,
SPRY4, TNS1, PCDH12, GBA1, PRKCE, EGR2, IL36R, KHK, POLR3E, AP3S1, ITGB3, TMEM41B, LINC01551, B3GAT2, ZBTB37, PROKR1, TTC32, ATCAY, APP, RSL24D1, PTPN13, DPY19L1, SLC28A2, SLC9A4, NEUROG1,
POLR1G, NCOR1, NTAN1, SUN5, ZNF268, SUB1, TMEM170A, ELL2, ARHGAP32, EIF2S1, ARAP1, STXBP1, LOC100289473, ELAPOR2, ZNF544, TRIM4, ATMIN, HCN1, ZRANB3, CDK9, HAGH, LOC284009, GRIN2D, RNF122, RAB8A,
AMER3, HCG11, CFAP68, MARF1, C8orf34, CT45A1, SNORA80B, SRRT, ANKRD19P, FCHO2, ZNF833P, COG6, LSM11, ZFP62, EPHA1, ZBTB45, ZSWIM6, ASCC3, TPP1, ZNF432, SPATA6L, FOSL2, DUSP16, MIR3659, BNC1,
ATXN7L1, SORCS3, CETN3, MROH8, ZNF248, DSN1, AK4, CHSY1, CD55, FSIP2, EI24, CCDC87, LPCAT4, BCL9L, U2AF2, PGR, DRG1, NOTUM, H2BC26, SMPDL3B, FOXO3, FBXL14, FAAP100, SGPL1, ZDHHC6,
SPRR1B, MIR1253, PLEKHO2, CPEB2, LRRC8C-DT, UBE3A, ALK, IL20, RAB1B, MLX, PRDX1, GAN, CENPM, MIR3074, ARRDC1-AS1, PFKFB2, LOC145783, AGPAT3, ERCC6L2-AS1, WDR47, ARHGAP45, EOGT, RSF1, MARCHF5, SCGB1C1,
DLG5, VAMP1, RPS3, IRF9, SLC49A4, POGK, MACROD2, ZDHHC22, LTBP2, ZNF507, GMFB, ZNF554, ADCYAP1, ATP5MC2, CCNO, CIRBP, ZFP14, LY6E, GUK1, CDA, BMPR1A, PRRT1, ST6GALNAC2, MTMR6, TCHP,
UQCR11, RPLP0, ISG20, NDC1, APBA1, NOP10, SYCP2L, TTC22, TTYH2, CPEB3, FANCA, YAF2, FRS2, ZCCHC9, METTL8, GSE1, GDF7, PMVK, WDR41, IDH1, LRRC42, SLC38A1, RBM48, PRKACB, BAZ1A,
TRAM1L1, POGLUT2, BLOC1S2, ATP6V0A1, C1QTNF8, DNM3OS, PGM1, RBL1, FERMT1, PSMD11, CAPZA2, KIF22, PLCD3, ANKRD31, LIX1, ZNF823, STK38L, CD276, ZCCHC14, FBXO7, FAM193B, LYRM4, ELOVL7, ABHD6, PHC1,
MIR4683, SCUBE1, RND2, SNRPF, GPT2, SEPTIN6, ZNF585A, ERCC4, SETD2, NHSL3, SNORD126, FNDC5, DMKN, LOC286238, NKX1-2, NDRG3, QPCTL, HOXC4, TMEM102, AOX1, TRIM8, KDM2A, SNAI1, CATIP, MIR202,
GFRA1, KLHL3, MIR3684, NOTCH1, PLEKHA2, KISS1R, FAM222A, ZIC2, RANGAP1, ABHD14A, MIR1181, H3-3B, PMAIP1, BRPF1, NAT10, AGAP2, SPINT2, PMPCB, KCNF1, SLX1B-SULT1A4, ZNF251, CLASP2, GUCY2EP, FBXO4, ZNF274,
NCOR2, POPDC3, UTP6, WNK1, ARMCX6, INSL6, BHLHE41, MCF2L, SPIN2B, TRA2B, FAM177B, UBR7, CPNE8, ATP8B2, EIF2B1, LYPD6B, ST6GALNAC5, CDC42EP4, NKIRAS2, STARD3, RAPGEFL1, DEPDC1, ZDHHC1, H2AC2P, RAB27A,
ELF5, TPD52, MRPL45, PCDHGC3, PCDH15, MYL6B, P3H4, CYS1, RPP30, IGF2R, CARMIL1, EIF4E1B, EGFLAM, STK16, SNAPC4, SSX5, QTMAN, CCNB1, ADAM15, WWC2-AS2, SYCE3, WAPL, GLRA2, PEAK1, GBA2,
CDKN2B, NOXA1, GRPEL1, NUSAP1, HYCC1, RO60, FXR1, EML5, TCTN1, MAD2L1, ADCK2, SLC35F5, ZNF580, CDC42EP2, ENOPH1, MAP3K12, ZNF425, HOXA9, EPAS1, SNX19, BCAS4, DDX23, SNX16, MRAS, TPBG,
ST6GAL2, MYH10, ALDH8A1, SLC35F4, MRPL34, PEX1, CASP7, TRIP10, FYN, FAM13B, DDX55, PISD, HS6ST1, TMBIM4, GPR3, PLPPR5, FIGN, TNFAIP3, PAK6, MRPS6, CCNL1, ZFP91-CNTF, TBC1D12, USP19, CSNK1A1,
MIR1470, GDF1, MIR181C, MIEN1, IL1RAPL1, THAP7-AS1, RTP1, RGL2, AP4E1, TLE1, CLIC3, RDH5, PPP3CC, ZNF473, BANP, SLC20A2, H2AZ2, CCDC8, YPEL5, C16orf95, RCOR2, PWP1, ZNF337, ZSWIM7, LONRF3,
MSRB3, ZNRF2P2, C11orf16, ELOVL4, NUDT4B, SLC39A10, KCNK13, NIT1, DPH7, SOX10, SLC2A10, FGF14-IT1, CST3, PPM1J, GUSBP15, WDR33, CAPN5, MRGPRX2, TMEM263, FHIT, ZKSCAN8, PRTG, SMTN, PPP2R5E, HCG25,
CASP14, NFE2L1, NSMCE4A, CEP57L1, AGO1, EIF3G, RAB11FIP2, DDX27, STBD1, THAP9, SINHCAF, LINC01963, SBDSP1, SCARA5, KCND1, CHCHD4, DDB2, RABAC1, TBX18, GAS1, UNC5CL, NEURL3, ADAMTS9-AS2, IDS, PINK1,
BGN, CCAR2, E2F3, SNORD83A, WWC3, F3, ARL2BP, ERP29, RPS3A, UBAP2, ZNF133, ZNF436-AS1, SLC47A2, PTGR1, NBL1, FUBP1, DNAAF9, OSBPL7, MDM2, CCDC112, RIF1, PAG1, MIR135B, VNN1, ITGA3,
SAXO5, IFT122, TES, NMRAL1, GALNT7, INA, ELF4, SSRP1, ZNF419, JAZF1-AS1, PYGL, MIR31HG, NOC4L, LRP1, MIR34B, C1orf210, MIR3185, MIR3687-1, CLDN23, NOL4L, KLHL5, SUPT4H1, SNAR-A13, TMEM205, LKAAEAR1,
ANP32E, BTN2A1, THAP6, CGN, CCN2, ATF1, DENND1C, IFT25, DNAAF2, ZNF284, GSTT2, MESP1, DENND10, GLIS2, UACA, KIF21B, MIR3913-2, STK4, AADAC, GPHN, PTH2, LINC00323, MIR184, CHDH, SNORD74,
ELOVL1, SFN, SLIT3, CFAP210, COL6A4P1, HAUS3, DYNLL2, HNRNPH3, AQR, TTC19, CIRBP-AS1, MIR592, ACSL1, KHSRP, GTF2E2, KCNC3, SREBF1, TEKT2, EIF2S3, LMOD3, LRP10, TRAK2, FLJ45513, EGLN2, CASKIN2,
MIR4513, IVNS1ABP, SPATA31E1, CHCHD10, CYP4V2, TVP23B, EPN1, KHDC1, RALBP1, OSMR, OR2L13, PPFIBP1, IER5L, MICAL1, HAS3, ZC3H12C, STOML2, SLC35B4, SLC26A10P, DRC12, NOP58, GGNBP2, NCAPG2, FDPS, CACNA2D1,
OSBP2, CEP95, TMEM109, GJB3, NSUN5P2, PRMT7, CYP26C1, TRIM9, SMIM3, TBL3, SYS1-DBNDD2, NEK8, ENO1-AS1, BRD4, SLITRK6, SCARB1, MYL5, ENTPD4, TK1, TMSB15B, IL36B, PDGFRA, ZBTB6, PLS1, GAB1,
C22orf46P, KEL, LOC285847, UBE2QL1, MIR4505, C11orf71, GTF2H2C, RCAN2, MTF2, RPS20, MPP3, CIB1, SETD7, TNFSF13B, ANKRD17, PTGER4, NMU, YIF1A, PPFIA1, KCTD8, ZNF234, CALCB, MIR4529, MOB3A, RPS28,
LINC02716, LINC00482, ZNF219, DGKA, CACNA1C, MAPK14, COL13A1, TBC1D2, TLR5, RYR3, LCN10, PRMT9, SPG11, E2F5, SNORD75, SEMA3E, TMCO4, MINDY2, NELFB, SRP9, CNOT7, KCNK12, DDIT3, VILL, DNAJC5,
NAA40, CD38, LACTB, LOC100132352, ITGBL1, TUG1, ARHGAP10, ZNRD2, CCDC178, DNMT3A, SLC25A10, C11orf52, SPAG17, CHGB, BGLAP, PCSK7, SYT14, RP9P, ANKRD12, ID1, STX3, DUSP12, SPICE1, FAM110C, DDHD1,
EFNB2, FXN, SYNGR3, S100A6, ZFP36L1, PGLYRP2, DOP1A, ADRA2A, VAMP4, ODAPH, ANKRD44, CPS1, THEM5, ANKH, ZDHHC12, HDAC9, UBXN4, FAM199X
